GO term: phosphopyruvate hydratase activity
Species: Xenopus tropicalis
Database: Gene Ontology annotations
Description: Catalysis of the reaction: 2-phospho-D-glycerate = phosphoenolpyruvate + H2O.
Identifier: GO:0004634
Synonyms: 2-phospho-D-glycerate-hydrolase activity
Parent terms: is a hydro-lyase activity
Aspect: molecular function
Evidence codes: IBA biological aspect of ancestor; IEA electronic annotation

Genes annotated directly (3):
- eno1 (enolase 1): enables, IEA; IBA
- eno3 (enolase 3 (beta, muscle)): enables, IEA; IBA
- eno4 (enolase 4): enables, IEA
